Lamp5 Lhx6 neuron, allen brain
Homo sapiens, Human Reference Atlas ASCT+B tables

Located in: middle temporal gyrus
Organ: allen brain
References: https://doi.org/10.1038/s41593-024-01774-5; https://doi.org/10.1126/science.ade9516

Gene markers (2):
PDGFD, CHST9
